Organism: Homo sapiens
Source: DisGeNET, all sources
Class: Disease or Syndrome

Score 0.3 or more (2):
TSHZ1, FOXI3

Score 0.1 to 0.3 (3):
- APOE (apolipoprotein E)
- APP (amyloid beta precursor protein)
- CST3 (cystatin C)

Score below 0.1, mostly text-mined (105):
CLU, MME, GSN, TTR, SUCLA2, BACE1, ACTB, ALB, PRNP, PSEN1, TGFB1, TWIST1, ITM2B, APCS, CGA, CSF2, IL6, KCNJ13, LAMC2, NOTCH3, A2M, SERPINA3, AGER, AGT, AIF1,
ALOX5, AOC2, APOA1, BCHE, DDR1, CD68, COL4A2, COL6A2, ACE, DLG4, F2, F13A1, PTK2B, FBN2, FN1, FOS, GH1, HLA-B, HLA-E, IDE, IL1B, IL10, ITGAM, ITGAX, ITPR3,
KNG1, LRP1, LRP5, SMAD2, SMAD3, MAPT, MBP, MMP9, MT-CYB, NRAS, OLR1, PCYT1A, PDE3A, PECAM1, PLCB4, PLG, PON1, PPARA, PTPRC, PVR, ROM1, SLC1A2, SNCA, SPP1, TIMP3,
CLDN5, TNF, TUBA3C, SLC30A3, PRRC2A, BAG6, ABHD16A, SRPX, BHLHE40, AOC3, NCOA1, HDAC9, TOMM40, NEBL, UTS2, ADAMTS13, HSPB8, DELEC1, TRAPPC12, DYM, CMAS, XPNPEP3, P2RY12, ECRG4, IL33,
GRIN3A, SF3B2, PEAR1, TIFAB, CERNA3

Disease: AURAL ATRESIA, CONGENITAL
UMLS: C1842937
